microRNA set: positive regulation of neuron death
Species: Homo sapiens
Database: miEAA, miRPathDB GO Biological process mature

microRNAs (32):
- hsa-miR-101-3p
- hsa-miR-125a-5p
- hsa-miR-125b-1-3p
- hsa-miR-125b-5p
- hsa-miR-126-3p
- hsa-miR-133b
- hsa-miR-138-5p
- hsa-miR-150-3p
- hsa-miR-153-3p
- hsa-miR-155-5p
- hsa-miR-181a-5p
- hsa-miR-196b-5p
- hsa-miR-199a-5p
- hsa-miR-200a-3p
- hsa-miR-200b-3p
- hsa-miR-200c-3p
- hsa-miR-203a-3p
- hsa-miR-21-5p
- hsa-miR-214-3p
- hsa-miR-221-3p
- hsa-miR-222-3p
- hsa-miR-223-3p
- hsa-miR-29a-3p
- hsa-miR-29b-3p
- hsa-miR-29c-3p
- hsa-miR-30a-5p
- hsa-miR-30c-5p
- hsa-miR-34a-5p
- hsa-miR-429
- hsa-miR-582-5p
- hsa-miR-9-5p
- hsa-miR-96-5p
